Organism: Mus musculus
Source: Mouse Genome Informatics, Mammalian Phenotype annotations of single-gene genotypes
Further genes annotated only to more specific terms: 1248

Genes whose perturbation gives this phenotype (440):
- Ptch1: Ptch1<tm1Mps>/Ptch1<tm1Mps> PMID:9262482
- Prag1: Prag1<tm1a(KOMP)Mbp>/Prag1<tm1a(KOMP)Mbp> PMID:25038227
- Trrap: Trrap<tm1Zqw>/Trrap<tm1Zqw> PMID:11544477
- Mllt1 (myeloid/lymphoid or mixed-lineage leukemia; translocated to, 1): Mllt1<tm1Dw>/Mllt1<tm1Dw> PMID:12367585
- Opa1: Opa1<M1Bewi>/Opa1<M1Bewi> PMID:17314202; Opa1<tm1.2Hise>/Opa1<tm1.2Hise> PMID:21551073; Opa1<tm1.1Geno>/Opa1<tm1.1Geno> PMID:23250881
- Nup155: Nup155<Gt(RRD107)Byg>/Nup155<Gt(RRD107)Byg> PMID:19070573
- Rps19: Rps19<Mhdadsk3>/Rps19<Mhdadsk3> PMID:18641651
- Zfat (zinc finger and AT hook domain containing): Zfat<tm1Sawa>/Zfat<tm1Sawa> PMID:20660741
- Letm1: Letm1<Gt(DD0926)Wtsi>/Letm1<Gt(DD0926)Wtsi> PMID:23716663; Letm1<Gt(CC0204)Wtsi>/Letm1<Gt(CC0204)Wtsi> PMID:23716663
- Slc7a5: Slc7a5<tm1.2Daca>/Slc7a5<tm1.2Daca> PMID:24586861
- Ptma: Ptma<tm1.1Got>/Ptma<tm1.1Got> PMID:28122138
- Upf3a: Upf3a<tm1.2Wilk>/Upf3a<tm1.2Wilk> PMID:27040500
- Rab14: Rab14<em2Cya>/Rab14<em2Cya> PMID:36379959
- Gata6: Gata6<tm2.2Sad>/Gata6<tm2.2Sad> PMID:16611361; Gata6<tm2Sad>/Gata6<tm2Sad> PMID:16611361
- Kmt2b: Kmt2b<tm1Afst>/Kmt2b<tm1Afst> PMID:16540515; Kmt2b<tm1.2Afst>/Kmt2b<tm1.2Afst> PMID:16540515
- Rnaseh2b: Rnaseh2b<em1Anu>/Rnaseh2b<em1Anu> PMID:35477763
- Mterf4: Mterf4<tm1.2Lrsn>/Mterf4<tm1.2Lrsn> PMID:21531335
- Wnt7b: Wnt7b<tm1Parr>/Wnt7b<tm1Parr> PMID:11543617; Wnt7b<tm2.1Amc>/Wnt7b<tm2.1Amc> PMID:18367557
- Gfer: Gfer<tm1.2Crg>/Gfer<tm1.2Crg> PMID:25448926; Gfer<tm1(KOMP)Mbp>/Gfer<tm1(KOMP)Mbp> PMID:25977511
- Sox10: Sox10<Dom>/Sox10<Dom> PMID:6512238
- Stk11: Stk11<tm1.1Mlfr>/Stk11<tm1.1Mlfr> PMID:16357136; Stk11<tm1.2Rdp>/Stk11<tm1.2Rdp> PMID:12226664; Stk11<tm1Mmt>/Stk11<tm1Mmt> PMID:11956081
- Pafah1b1: Pafah1b1<tm2.2Awb>/Pafah1b1<tm2.2Awb> PMID:9697693; Pafah1b1<tm1Awb>/Pafah1b1<tm1Awb> PMID:9697693
- Ube2m (ubiquitin-conjugating enzyme E2M): Ube2m<Gt(EUCE0082h09)Hmgu>/Ube2m<Gt(EUCE0082h09)Hmgu> PMID:25581363
- Ctnnbl1: Ctnnbl1<tm1Crad>/Ctnnbl1<tm1Crad> PMID:23343763; Ctnnbl1<tm1.2Crad>/Ctnnbl1<tm1.2Crad> PMID:23343763
- Glul: Glul<tm1Whla>/Glul<tm1Whla> PMID:17557305
- Fbn1: Fbn1<tm2.1Hcd>/Fbn1<tm2.1Hcd> PMID:24107997
- Rpl27a: Rpl27a<Sfa>/Rpl27a<Sfa> PMID:21674502
- Rac1: Rac1<tm2Tyb>/Rac1<tm2Tyb> PMID:14564011
- Ift140 (intraflagellar transport 140): Ift140<tm1b(KOMP)Wtsi>/Ift140<tm1b(KOMP)Wtsi> PMID:22282595
- Kitl: Kitl<Sl-30H>/Kitl<Sl-30H>; Kitl<Sl-34H>/Kitl<Sl-34H>
- Tpt1: Tpt1<tm1.1Atel>/Tpt1<tm1.1Atel> PMID:18274553
- Rad51c: Rad51c<tm1.1Bcg>/Rad51c<tm1.1Bcg> PMID:20471405
- Hand2os1: Hand2os1<em1Eno>/Hand2os1<em1Eno> PMID:27783597
- Vps52: Vps52<tm1.2Kab>/Vps52<tm1.2Kab> PMID:23142660
- Rif1: Rif1<tm2Sbcb>/Rif1<tm2Sbcb> PMID:19948482
- Mthfs: Mthfs<Gt(RRK291)Byg>/Mthfs<Gt(RRK291)Byg> PMID:22303332
- Cdc50a: Tmem30a<tm1Xjz>/Tmem30a<tm1Xjz> PMID:28839191
- Arf4: Arf4<Gt(CSH658)Byg>/Arf4<Gt(CSH658)Byg> PMID:23050017; Arf4<tm1.1Tsdk>/Arf4<tm1.1Tsdk> PMID:31201232
- Herc2: Herc2<Gt(AR0530)Wtsi>/Herc2<Gt(AR0530)Wtsi> PMID:27528230
- Pitx2: Pitx2<tm2Sac>/Pitx2<tm2Sac> PMID:10498698
- Bub1b: Bub1b<tm1.1Jvd>/Bub1b<tm1.1Jvd> PMID:15208629
- Shoc1: Shoc1<tm1Rjpz>/Shoc1<tm1Rjpz> PMID:29742103
- Bloc1s1: Bloc1s1<tm1a(EUCOMM)Hmgu>/Bloc1s1<tm1a(EUCOMM)Hmgu> PMID:24356961
- Nsun4: Nsun4<tm1.2Arte>/Nsun4<tm1.2Arte> PMID:24516400
- Gnl3: Gnl3<Gt(S4-4B1)Sor>/Gnl3<Gt(S4-4B1)Sor> PMID:22689653
- Nil: Nil/Nil PMID:5365943
- Asah1: Asah1<tm1Esc>/Asah1<tm1Esc> PMID:11829492
- Haus6: Haus6<tm1.2Sdwb>/Haus6<tm1.2Sdwb> PMID:27052165
- Ppil1: Ppil1<em2Jgg>/Ppil1<em2Jgg> PMID:33220177
- Fkbpl: Fkbpl<tm1(KOMP)Wtsi>/Fkbpl<tm1(KOMP)Wtsi> PMID:25767277; Fkbpl<tm1.1(KOMP)Wtsi>/Fkbpl<tm1.1(KOMP)Wtsi> PMID:25767277
- Fbxw7: Fbxw7<tm1.2Axbe>/Fbxw7<tm1.2Axbe> PMID:21827743
- Nmnat1: Nmnat1<tm1d(EUCOMM)Wtsi>/Nmnat1<tm1d(EUCOMM)Wtsi> PMID:29674119
- Tex10: Tex10<tm1(KOMP)Vlcg>/Tex10<tm1(KOMP)Vlcg> PMID:25936917
- Ldb1 (LIM domain binding 1): Ldb1<tm1Lmgd>/Ldb1<tm1Lmgd> PMID:12490556
- Ckap5: Ckap5<tm1.2Eba>/Ckap5<tm1.2Eba> PMID:23936366
- Cdk7: Cdk7<Gt(D032B11)Wrst>/Cdk7<Gt(D032B11)Wrst> PMID:22505032
- Crkl: Crkl<tm1Hkp>/Crkl<tm1Hkp> PMID:12082638
- Foxf1: Foxf1<em1Vvk>/Foxf1<em1Vvk> PMID:31199666
- Jak2: Jak2<tm1Kf>/Jak2<tm1Kf> PMID:16887119
- Derl1: Derl1<tm1Kame>/Derl1<tm1Kame> PMID:22479592
- Mybbp1a: Mybbp1a<tm1Fbla>/Mybbp1a<tm1Fbla> PMID:23056166
- Use1: Use1<tm1.2Aha>/Use1<tm1.2Aha> PMID:19188447; Use1<tm1Aha>/Use1<tm1Aha> PMID:19188447
- Nars1 (asparaginyl-tRNA synthetase 1): Nars1<em1Rwb>/Nars1<em1Rwb> PMID:38495304; Nars1<em2Rwb>/Nars1<em2Rwb> PMID:38495304
- Prpf31: Prpf31<tm1Bha>/Prpf31<tm1Bha> PMID:19578015
- Gpi1: Gpi1<a-m1H>/Gpi1<a-m1H> PMID:2381920; Gpi1<b-m1H>/Gpi1<b-m1H> PMID:2381920; Gpi1<b-m2H>/Gpi1<b-m2H> PMID:2381920
- Rasa3: Rasa3<scat>/Rasa3<scat> PMID:33370780
- Ddc: Ddc<tm1Umon>/Ddc<tm1Umon> PMID:28973165
- Notch1: Notch1<tm1Rko>/Notch1<tm1Rko> PMID:10879540
- Dync2li1: Dync2li1<tm1Aar>/Dync2li1<tm1Aar> PMID:15371312
- Incenp: Incenp<tm1Khac>/Incenp<tm1Khac> PMID:10369859
- Uqcrc1 (ubiquinol-cytochrome c reductase core protein 1): Uqcrc1<tm1Zzuo>/Uqcrc1<tm1Zzuo> PMID:30666338
- Cripto: Cripto<tm1Eda>/Cripto<tm1Eda> PMID:9876177
- Htr2b: Htr2b<tm1Dgen>/Htr2b<tm1Dgen>
- Kmt5a: Kmt5a<Gt(RRB075)Byg>/Kmt5a<Gt(RRB075)Byg> PMID:18319261
- Terf2ip: Terf2ip<Gt(XD108)Byg>/Terf2ip<Gt(XD108)Byg> PMID:20622870
- Shoc2: Shoc2<tm1.2Mhan>/Shoc2<tm1.2Mhan> PMID:20549726
- Plk4: Plk4<Gt(XK603)Byg>/Plk4<Gt(XK603)Byg> PMID:21791561; Plk4<Gt(XK603)Byg>/Plk4<m1Lja> PMID:21791561; Plk4<m1Lja>/Plk4<m1Lja> PMID:21791561
- Pno1: Pno1<tm1Jwu>/Pno1<tm1Jwu> PMID:23029399
- Dcp2 (decapping mRNA 2): Dcp2<tm1.1Smoc>/Dcp2<tm1.1Smoc> PMID:32245620
- Cacnb2: Cacnb2<tm1Rgg>/Cacnb2<tm1Rgg> PMID:11980879
- Mut1305: Mut1305/Mut1305
- Dnm2: Dnm2<tm1.2Pdc>/Dnm2<tm1.2Pdc> PMID:20059951
- Gabpa: Gabpa<tm1.1Sjb>/Gabpa<tm1.1Sjb> PMID:17485447
- It: It/Y
- Washc5: Washc5<tm1.2Cbee>/Washc5<tm1.2Cbee> PMID:26572744
- Fn1: Fn1<Gt(Ex180)Byg>/Fn1<Gt(Ex180)Byg> PMID:11431694
- Mut1152: Mut1152/Mut1152
- Aplp2: Aplp2<tm1Min>/Aplp2<tm1Min> PMID:9707424
- Chd1: Chd1<tm1b(KOMP)Rsan>/Chd1<tm1b(KOMP)Rsan> PMID:25480920
- Terf2: Terf2<tm1.1Tdl>/Terf2<tm1.1Tdl> PMID:15968270
- Rnf31: Rnf31<tm1.2Kiwa>/Rnf31<tm1.2Kiwa> PMID:23942237
- Csde1: Csde1<tm1Fda>/Csde1<tm1Fda> PMID:9450542
- Tead4: Tead4<tm1.1Bnno>/Tead4<tm1.1Bnno> PMID:17913785
- Slc52a2: Slc52a2<tm1(KOMP)Vlcg>/Slc52a2<tm1(KOMP)Vlcg> PMID:33518683
- Prpf3: Prpf3<Gt(RRO284)Byg>/Prpf3<Gt(RRO284)Byg> PMID:18552388
- Gcm1: Gcm1<tm1Jcc>/Gcm1<tm1Jcc> PMID:10888880
- Dna2: Dna2<tm1.1Lzhg>/Dna2<tm1.1Lzhg> PMID:23604072
- Porcn: Porcn<tm1.2Vdv>/Y PMID:22412863
- Erbb2: Erbb2<tm1Cbm>/Erbb2<tm1Cbm> PMID:9637684; Erbb2<tm1Haus>/Erbb2<tm1Haus> PMID:7477377; Erbb2<tm1Cbm>/Erbb2<tm2.1Cbm> PMID:10704452
- Bmp2: Bmp2<tm1Brd>/Bmp2<tm1Brd> PMID:8898212
- Sox18: Sox18<Ra-Op>/Sox18<Ra-Op>
- Rap1a: Rap1a<tm1Laaq>/Rap1a<tm1Laaq> PMID:18056377
- Trim28: Trim28<MommeD9>/Trim28<MommeD9> PMID:19099580; Trim28<chatwo>/Trim28<chatwo> PMID:22110054; Trim28<chatwo>/Trim28<tm1.2Ipc> PMID:22110054
- Hnf4a: Hnf4a<tm1Dnl>/Hnf4a<tm1Dnl> PMID:7958910; Hnf4a<tm2Mwei>/Hnf4a<tm2Mwei> PMID:16498401
- Cnot4: Cnot4<tm1d(EUCOMM)Wtsi>/Cnot4<tm1d(EUCOMM)Wtsi> PMID:34026442
- Glg1: Glg1<Gt(RST092)Byg>/Glg1<Gt(RST092)Byg> PMID:22939356
- Pik3r1: Pik3r1<tm1.1Geno>/Pik3r1<tm1.1Geno> PMID:26974159
- Gdf3: Gdf3<tm1Mms>/Gdf3<tm1Mms> PMID:16368929
- Gss: Gss<tm1Wink>/Gss<tm1Wink> PMID:21802407
- Tpx2: Tpx2<Gt(D028B03)Wrst>/Tpx2<Gt(D028B03)Wrst> PMID:22266221
- Tet1: Tet1<Gt(RRG140)Byg>/Tet1<Gt(RRG140)Byg> PMID:23151479
- Nrp1: Nrp1<tm1Hfu>/Nrp1<tm1Hfu> PMID:10518505
- Chd4: Chd4<tm1.2Bh>/Chd4<tm1.2Bh> PMID:26116663
- Foxa2: Foxa2<tm2(cre/Esr1*)Moon>/Foxa2<tm2(cre/Esr1*)Moon> PMID:18161057
- Nat10: Nat10<tm1a(KOMP)Wtsi>/Nat10<tm1a(KOMP)Wtsi> PMID:29703891
- Mdm2: Mdm2<Gt(Ex65)Byg>/Mdm2<Gt(Ex65)Byg> PMID:11431694
- Med1 (mediator complex subunit 1): Med1<tm1Rgr>/Med1<tm1Rgr> PMID:10882104
- Klf5: Klf5<tm1Rng>/Klf5<tm1Rng> PMID:12101409
- Elf5: Elf5<tm2Sin>/Elf5<tm2Sin> PMID:17938949
- C1galt1: C1galt1<tm1.2Staka>/C1galt1<tm1.2Staka> PMID:23794065
- Tra2b: Tra2b<Gt(P142D08)Wrst>/Tra2b<Gt(P142D08)Wrst> PMID:21803291
- Ranbp2: Ranbp2<tm1.1Jvd>/Ranbp2<tm1.1Jvd> PMID:18394993
- Arid3b: Arid3b<Gt(RRJ028)Byg>/Arid3b<Gt(RRJ028)Byg> PMID:21199920
- Sdhd: Sdhd<tm1Jpb>/Sdhd<tm1Jpb> PMID:19956719
- Asf1a (anti-silencing function 1A histone chaperone): Asf1a<Gt(AL0673)Wtsi>/Asf1a<Gt(AL0673)Wtsi> PMID:21987787
- Ess2: Ess2<tm1Nbioc>/Ess2<tm1Nbioc> PMID:35933014
- Gga2: Gga2<Gt(SYA176)Byg>/Gga2<Gt(SYA176)Byg> PMID:22291915
- Rps20: Rps20<Mhdadsk4>/Rps20<Mhdadsk4> PMID:18641651
- Etv5: Etv5<tm1Hass>/Etv5<tm1Hass> PMID:19898483
- Bud23: Bud23<em1Asil>/Bud23<em1Asil> PMID:31939735
- Gata2: Gata2<tm1.1Sac>/Gata2<tm1.1Sac> PMID:16543408
- Ajuba: Ajuba<em1Strka>/Ajuba<em1Strka> PMID:35535434
- Acvr1b: Acvr1b<tm1.1Pbe>/Acvr1b<tm1.1Pbe> PMID:23109354
- Nsf: Nsf<tm1Himat>/Nsf<tm1Himat> PMID:34745222
- Pparg: Pparg<tm1Lja>/Pparg<tm1Lja> PMID:15716267
- Col3a1: Col3a1<m1Lsmi>/Col3a1<m1Lsmi> PMID:21071432
- Hdac3: Hdac3<tm1.1Swh>/Hdac3<tm1.1Swh> PMID:18406327; Hdac3<tm1.2Eno>/Hdac3<tm1.2Eno> PMID:18830415
- Dnajc24: Dnajc24<m1Jkn>/Dnajc24<m1Jkn> PMID:18765564
- Tbx3: Tbx3<tm3.2Moon>/Tbx3<tm3.2Moon> PMID:22203979
- Rabl3: Rabl3<em1Btlr>/Rabl3<em1Btlr> PMID:32220963
- Pigk: Pigk<em1Linwu>/Pigk<em1Linwu> PMID:33392778; Pigk<em2Linwu>/Pigk<em2Linwu> PMID:33392778
- Nr6a1: Nr6a1<Gt(RRA042)Byg>/Nr6a1<Gt(RRA042)Byg> PMID:19164181; Nr6a1<tm1d(EUCOMM)Wtsi>/Nr6a1<tm1d(EUCOMM)Wtsi> PMID:23762465
- Apc: Apc<tm1Rak>/Apc<tm1Rak> PMID:8090754; Apc<Min>/Apc<Min> PMID:7496034
- Gpx4: Gpx4<tm1Ssd>/Gpx4<tm1Ssd> PMID:18206984
- Rtn4 (reticulon 4): Rtn4<tm2Matl>/Rtn4<tm2Matl> PMID:12718856
- Cenpc1: Cenpc1<tm1Khac>/Cenpc1<tm1Khac> PMID:9448298
- Kmt2a: Kmt2a<tm1Sjk>/Kmt2a<tm1Sjk> PMID:18371366; Kmt2a<tm2.1Mlc>/Kmt2a<tm2.1Mlc> PMID:24040009
- Pik3r4: Pik3r4<tm1.2Mpnd>/Pik3r4<tm1.2Mpnd> PMID:23630012
- Gclc: Gclc<tm1Dwn>/Gclc<tm1Dwn> PMID:11118286
- Mecr: Mecr<tm1d(EUCOMM)Wtsi>/Mecr<tm1d(EUCOMM)Wtsi> PMID:28369354
- Cdx2: Cdx2<tm1Fbe>/Cdx2<tm1Fbe> PMID:9052785
- Drosha: Drosha<tm3Vlcg>/Drosha<tm3Vlcg> PMID:23918385
- Kit: Kit<W-Bs>/Kit<W-Bs> PMID:14170406; Kit<tm1Rosay>/Kit<tm1Rosay> PMID:19917283
- Bmp4: Bmp4<tm1Blh>/Bmp4<tm1Blh> PMID:7657163
- Elac2: Elac2<tm1d(EUCOMM)Wtsi>/Elac2<tm1d(EUCOMM)Wtsi> PMID:30126926
- Slc8a1: Slc8a1<tm1Herc>/Slc8a1<tm1Herc> PMID:21659499
- Nsrp1: Nsrp1<Gt(Ayu21-T93)Imeg>/Nsrp1<Gt(Ayu21-T93)Imeg> PMID:21296756
- Nf2: Nf2<tm1Gth>/Nf2<tm1Gth> PMID:10887156; Nf2<tm2.1Gth>/Nf2<tm2.1Gth> PMID:10887156
- Ssb: Ssb<tm2Rjma>/Ssb<tm2Rjma> PMID:24190965
- Smg5: Smg5<tm1.2Litl>/Smg5<tm1.2Litl> PMID:39199410
- Espl1: Espl1<tm1.2Tno>/Espl1<tm1.2Tno> PMID:16533944
- Noc3l: Noc3l<tm1Maim>/Noc3l<tm1Maim> PMID:23886952
- Kat2a: Kat2a<tm1Roth>/Kat2a<tm1Roth> PMID:11017084
- Dph1: Dph1<tm1Bhr>/Dph1<tm1Bhr> PMID:14744934; Dph1<tm2Bhr>/Dph1<tm2Bhr> PMID:14744934
- Isl1: Isl1<Drsh>/Isl1<Drsh> PMID:21936904
- Zfp335: Zfp335<Gt(AY0030)Wtsi>/Zfp335<Gt(AY0030)Wtsi> PMID:23178126; Zfp335<Gt(XG241)Byg>/Zfp335<Gt(XG241)Byg> PMID:23178126
- Rad9b: Rad9b<tm1Lieb>/Rad9b<tm1Lieb> PMID:20842695
- Smc2: Smc2<tm1.2Hiran>/Smc2<tm1.2Hiran> PMID:25474630
- Supt16: Supt16<em1Hguo>/Supt16<em1Hguo> PMID:36226587
- T (brachyury, T-box transcription factor T): T<c-3H>/T<c-3H> PMID:15384171; T<h>/T<h>; T<tm1(cre/ERT2)Hssk>/T<tm1(cre/ERT2)Hssk> PMID:23359409
- Syf2: Syf2<Gt(PST25562)Mfgc>/Syf2<Gt(PST25562)Mfgc> PMID:22448250
- Specc1l: Specc1l<Gt(DTM096)Byg>/Specc1l<Gt(RRH048)Byg> PMID:26787558; Specc1l<Gt(DTM096)Byg>/Specc1l<Gt(DTM096)Byg> PMID:26787558; Specc1l<Gt(RRH048)Byg>/Specc1l<Gt(RRH048)Byg> PMID:26787558
- Mthfd1: Mthfd1<Gt(XB175)Byg>/Mthfd1<Gt(XB175)Byg> PMID:19033438
- Cdh5: Cdh5<tm3(Cdh5/Ctnna1)Dvst>/Cdh5<tm3(Cdh5/Ctnna1)Dvst> PMID:21857650
- Rpl5: Rpl5<Skax23-Jus>/Rpl5<Skax23-Jus> PMID:34464976
- Pgp: Pgp<tm1.2Ango>/Pgp<tm1.2Ango> PMID:27731369
- Extl3: Extl3<tm1.1Okam>/Extl3<tm1.1Okam> PMID:19336225
- Nampt: Nampt<Gt(RRT307)Byg>/Nampt<Gt(RRT307)Byg> PMID:17983582
- Cnot3 (CCR4-NOT transcription complex, subunit 3): Cnot3<tm1.1Tya>/Cnot3<tm1.1Tya> PMID:21897366
- Parn (poly(A)-specific ribonuclease (deadenylation nuclease)): Parn<em1Ins>/Parn<em1Ins> PMID:31273937; Parn<em2Ins>/Parn<em2Ins> PMID:31273937
- Med12: Med12<tm1Hsch>/Y PMID:20630950
- Dhps: Dhps<tm1Itl>/Dhps<tm1Itl> PMID:21389784
- Rb1: Rb1<tm1Mlh>/Rb1<tm1Mlh> PMID:1406937; Rb1<tm2Mlh>/Rb1<tm2Mlh> PMID:1406937; Rb1<tm1Tyj>/Rb1<tm1Tyj> PMID:21788502
- Grpel1: Grpel1<tm1a(EUCOMM)Wtsi>/Grpel1<tm1a(EUCOMM)Wtsi> PMID:36198903
- Npm1: Npm1<Gt(OST331547)Lex>/Npm1<Gt(OST331547)Lex> PMID:21979879; Npm1<tm1Hft>/Npm1<tm1Hft> PMID:23226219
- Mre11a: Mre11a<tm3.1Dof>/Mre11a<tm3.1Dof> PMID:29973640
- Eif3f: Eif3f<tm1(KOMP)Vlcg>/Eif3f<tm1(KOMP)Vlcg> PMID:31026345
- Tgfbr1: Tgfbr1<tm1Bopa>/Tgfbr1<tm1Bopa> PMID:19147584
- S100a8: S100a8<tm1Hogg>/S100a8<tm1Hogg> PMID:22016186
- Aars2: Aars2<tm1.1Htyy>/Aars2<tm1.1Htyy> PMID:29228266; Aars2<tm2.1Htyy>/Aars2<tm2.1Htyy> PMID:29228266
- Fadd: Fadd<tm1Wnt>/Fadd<tm1Wnt> PMID:9521326
- Rmrp: Rmrp<tm1Whah>/Rmrp<tm1Whah> PMID:22039455; Rmrp<tm1.1Whah>/Rmrp<tm1.1Whah> PMID:22039455
- Cpt1a: Cpt1a<tm1Pwo>/Cpt1a<tm1Pwo> PMID:16169268
- Qki: Qki<qk-kt1>/Qki<qk-kt1> PMID:10328999
- Ermp1: Ermp1<em1Gjom>/Ermp1<em1Gjom> PMID:39873175
- Rpl10a: Rpl10a<em1Mbar>/Rpl10a<em1Mbar> PMID:36123354; Rpl10a<tm1d(EUCOMM)Hmgu>/Rpl10a<tm1d(EUCOMM)Hmgu> PMID:36123354
- Usp22: Usp22<em14Dent>/Usp22<em14Dent> PMID:30718289; Usp22<em25Dent>/Usp22<em25Dent> PMID:30718289
- Cdh1: Cdh1<tm1Cbm>/Cdh1<tm1Cbm> PMID:7846066
- Csnk1a1: Csnk1a1<tm1.2Ybn>/Csnk1a1<tm1.2Ybn> PMID:21331045
- Pten: Pten<tm1.2Mwst>/Pten<tm1.2Mwst> PMID:20194734; Pten<tm1.1Gle>/Pten<tm1.1Gle> PMID:20194734; Pten<tm2.1Gle>/Pten<tm2.1Gle> PMID:20194734
- Gak: Gak<tm1Legr>/Gak<tm1Legr> PMID:18434600
- Col1a1: Col1a1<Aga2>/Col1a1<Aga2> PMID:18248096
- Phb2: Phb2<tm1Katz>/Phb2<tm1Katz> PMID:15713652
- Ankfy1 (ankyrin repeat and FYVE domain containing 1): Ankfy1<Gt(RRE069)Byg>/Ankfy1<Gt(RRE069)Byg> PMID:28123425
- Pi4ka: Pi4ka<tm1.2Pdc>/Pi4ka<tm1.2Pdc> PMID:23229899
- Nkx2-5 (NK2 homeobox 5): Nkx2-5<tm1.1Hkas>/Nkx2-5<tm1.1Hkas> PMID:25028484
- Hmgcr: Hmgcr<tm1Ishi>/Hmgcr<tm1Ishi> PMID:12920113
- Pknox1: Pknox1<tm1.2Xzh>/Pknox1<tm1.2Xzh> PMID:22240097
- Ttn: Ttn<tm1Brge>/Ttn<tm1Brge> PMID:19406126
- Taok3: Taok3<Gt(RRK451)Byg>/Taok3<Gt(RRK451)Byg> PMID:23227189
- Hcn4 (hyperpolarization-activated, cyclic nucleotide-gated K+ 4): Hcn4<tm2.1(cre/ERT2)Sev>/Hcn4<tm2.1(cre/ERT2)Sev>; Hcn4<tm3Sev>/Hcn4<tm3Sev>
- Dctn1: Dctn1<tm1Cai>/Dctn1<tm1Cai> PMID:18094236; Dctn1<tm1.1Cai>/Dctn1<tm1.1Cai> PMID:18094236
- Impdh2: Impdh2<tm1Bmi>/Impdh2<tm1Bmi> PMID:10953035
- Abcb10: Abcb10<tm1Lex>/Abcb10<tm1Lex> PMID:21788586
- Zic3: Zic3<tm1Bca>/Zic3<tm1Bca> PMID:16397896; Zic3<tm1Bca>/Y PMID:16397896
- Pdha1 (pyruvate dehydrogenase E1 alpha 1): Pdha1<tm1.1Ptl>/Pdha1<tm1.1Ptl> PMID:11708858; Pdha1<tm1.1Ptl>/Y PMID:11708858
- Greb1l: Greb1l<em1Cjea>/Greb1l<em1Cjea> PMID:29100091
- Strn: Strn<tm1a(KOMP)Wtsi>/Strn<tm1a(KOMP)Wtsi> PMID:25368024
- Fgfr1: Fgfr1<tm3.1Cxd>/Fgfr1<tm3.1Cxd> PMID:11857785; Fgfr1<tm1Cxd>/Fgfr1<tm1Cxd> PMID:10191046; Fgfr1<tm1.1Jpa>/Fgfr1<tm1.1Jpa> PMID:12682014; 5 more
- Rps12: Rps12<em1.1Nbakr>/Rps12<em1.1Nbakr> PMID:37272618
- Ppp2r1a: Ppp2r1a<tm1.2Wltr>/Ppp2r1a<tm1.2Wltr> PMID:21791616
- Septin7 (septin 7): Septin7<tm1.1Mgl>/Septin7<tm1.1Mgl> PMID:25122120
- Ezh2: Ezh2<tm1Jnw>/Ezh2<tm1Jnw> PMID:11390661
- Rab6a: Rab6a<tm1.2Ics>/Rab6a<tm1.2Ics> PMID:26304202
- Dyrk1a: Dyrk1a<Gt(XQ0369)Wtsi>/Dyrk1a<Gt(XQ0369)Wtsi> PMID:26374847
- Mcm3ap: Mcm3ap<tm2Imku>/Mcm3ap<tm2Imku> PMID:17903179
- Ift54: Traf3ip1<Gt(RRJ005)Byg>/Traf3ip1<Gt(RRJ005)Byg> PMID:21945076
- Mcrs1: Mcrs1<tm1.2Ndj>/Mcrs1<tm1.2Ndj> PMID:25816988
- Pcsk5: Pcsk5<tm2.1Prat>/Pcsk5<tm2.1Prat> PMID:18378898
- Twist1: Twist1<Pde>/Twist1<Pde> PMID:11350121; Twist1<tm1Bhr>/Twist1<tm1Bhr> PMID:7729687
- Tanc2 (tetratricopeptide repeat, ankyrin repeat and coiled-coil containing 2): Tanc2<Gt(AS0986)Wtsi>/Tanc2<Gt(AS0986)Wtsi> PMID:21068316
- Hspa9: Hspa9<Gt(IST14901H6)Tigm>/Hspa9<Gt(IST14901H6)Tigm> PMID:25550197
- Plcg1: Plcg1<tm2Gcrp>/Plcg1<tm2Gcrp> PMID:9096335
- Sprtn (SprT-like N-terminal domain): Sprtn<tm1.2Yjm>/Sprtn<tm1.2Yjm> PMID:25501849
- Men1: Men1<tm1Rvt>/Men1<tm1Rvt> PMID:19620250
- Epor: Epor<tm1Cos>/Epor<tm1Cos> PMID:8566749
- Blm: Blm<tm3Ches>/Blm<tm3Ches> PMID:14642567
- Brd4: Brd4<Gt(pGT1.8TM)ST132Nimr>/Brd4<Gt(pGT1.8TM)ST132Nimr> PMID:11997514
- Paxip1: Paxip1<tm1Gdr>/Paxip1<tm1Gdr> PMID:12588986; Paxip1<L5Jcs4>/Paxip1<L5Jcs4> PMID:16024820; Paxip1<tm1Gdr>/Paxip1<tm1Gdr> PMID:18710940
- Gata4: Gata4<tm1Eno>/Gata4<tm1Eno> PMID:9136933
- Dnmt1: Dnmt1<tm1Jae>/Dnmt1<tm1Jae> PMID:1606615; Dnmt1<tm1Enl>/Dnmt1<tm1Enl> PMID:8898232; Dnmt1<tm2Enl>/Dnmt1<tm2Enl> PMID:8898232
- Puf60: Puf60<tm1.1Kmtsu>/Puf60<tm1.1Kmtsu> PMID:25671302
- Myocd: Myocd<tm1(cre)Dzw>/Myocd<tm1(cre)Dzw> PMID:25174608
- Get3: Get3<tm1Hbha>/Get3<tm1Hbha> PMID:16797549
- Erc1: Erc1<tm1Sud>/Erc1<tm1Sud>
- Echs1: Echs1<em1Jynz>/Echs1<em1Jynz> PMID:31690668
- Brf1: Brf1<tm1.1Arte>/Brf1<tm1.1Arte> PMID:30858608
- Cpt1b: Cpt1b<tm1You>/Cpt1b<tm1You> PMID:18023382
- Kcna1: Kcna1<tm1Jmay>/Kcna1<tm1Jmay> PMID:12612586
- Zfp597: Zfp597<tm1Hnawa>/Zfp597<tm1Hnawa> PMID:19968752
- Tpm2: Tpm2<em1Eku>/Tpm2<em1Eku> PMID:29510160
- Trp53bp2: Trp53bp2<tm1Cdlo>/Trp53bp2<tm1Cdlo> PMID:19251665
- Fmnl1 (formin-like 1): Fmnl1<tm1.1Sdb>/Fmnl1<tm1.1Sdb> PMID:28348104
- Clp1: Clp1<tm2.2Pngr>/Clp1<tm2.2Pngr> PMID:23474986
- Cdk1: Cdk1<tm2.2Kald>/Cdk1<tm2.2Kald> PMID:22355113; Cdk1<tm3.1Kald>/Cdk1<+> PMID:28723571
- Tle3: Tle3<Gt(XP0165)Wtsi>/Tle3<Gt(XP0165)Wtsi> PMID:21459326
- Vps35: Vps35<Gt(RRK261)Byg>/Vps35<Gt(RRK261)Byg> PMID:22105352
- Col4a1: Col4a1<deltaex40>/Col4a1<deltaex40> PMID:15905400
- Atm: Atm<tm1.1Shzh>/Atm<tm1.1Shzh> PMID:22869596
- Lamc1: Lamc1<tm1.1Ksek>/Lamc1<tm1.1Ksek> PMID:30456378
- t: t<wPas1>/t<wPas1> PMID:7461454; t<w73>/t<w73> PMID:28562929
- Brca1: Brca1<tm1Arge>/Brca1<tm1Arge> PMID:9171368
- Spring1: Spring1<em1Nki>/Spring1<em1Nki> PMID:32111832
- Prorp: Prorp<tm1.2Afi>/Prorp<tm1.2Afi> PMID:27498866
- Hic2: Hic2<Gt(RRN127)Byg>/Hic2<Gt(RRN127)Byg> PMID:24748541; Hic2<Gt(E225A08)Wrst>/Hic2<Gt(E225A08)Wrst> PMID:24748541
- Dock4: Dock4<tm1(NCOM)Mfgc>/Dock4<tm1(NCOM)Mfgc> PMID:26129894
- Ctdp1: Ctdp1<em1.1Ntw>/Ctdp1<em1.1Ntw> PMID:33408128
- Slc25a32 (solute carrier family 25, member 32): Slc25a32<em3Liliu>/Slc25a32<em3Liliu> PMID:35727412
- Kif16b: Kif16b<tm1.2Noh>/Kif16b<tm1.2Noh> PMID:21238925
- Ppp6c: Ppp6c<tm1.1Shma>/Ppp6c<tm1.1Shma> PMID:25486434
- Prmt5: Prmt5<Gt(RRA014)Byg>/Prmt5<Gt(RRA014)Byg> PMID:21159818
- Hemk2: N6amt1<tm1Gxu>/N6amt1<tm1Gxu> PMID:20606008
- Tln1: Tln1<tm1Crit>/Tln1<tm1Crit> PMID:11084655
- Cox15: Cox15<tm1.2Zev>/Cox15<tm1.2Zev> PMID:21723506
- Faf1: Faf1<Gt(RRT033)Byg>/Faf1<Gt(RRT033)Byg> PMID:23307929
- Yeats4 (YEATS domain containing 4): Yeats4<em2Zfa>/Yeats4<em2Zfa> PMID:31434684
- Eif3m: Eif3m<tm1.1Nju>/Eif3m<tm1.1Nju> PMID:24003236
- Firrm: Firrm<em1.1Gpt>/Firrm<em1.1Gpt> PMID:37439366
- Kras: Kras<tm3Bbd>/Kras<tm3Bbd>
- Whl (wheels): Whl/Whl PMID:7635289
- Ncoa6: Ncoa6<tm1Hhs>/Ncoa6<tm1Hhs> PMID:15143190
- Tinf2: Tinf2<tm2.2Tdl>/Tinf2<tm2.2Tdl> PMID:24449270
- Ptcd1: Ptcd1<tm1(KOMP)Vlcg>/Ptcd1<tm1(KOMP)Vlcg> PMID:28835921
- Srcap: Srcap<em2Zfa>/Srcap<em2Zfa> PMID:32449550
- Arrdc3 (arrestin domain containing 3): Arrdc3<Gt(CSE513)Byg>/Arrdc3<Gt(CSE513)Byg> PMID:23236378
- Ccd (cleidocranial dysplasia): Ccd/Ccd PMID:8270769
- Tpm1: Tpm1<tm1Dfw>/Tpm1<tm1Dfw> PMID:9440710
- Dab2: Dab2<tm1Xxx>/Dab2<tm1Xxx> PMID:12413896
- Thbd: Thbd<tm2Rdr>/Thbd<tm2Rdr> PMID:8575060
- Ptpn11: Ptpn11<tm1Rbn>/Ptpn11<tm1Rbn> PMID:8702915
- Rnh1: Rnh1<tm1Rall>/Rnh1<tm1Rall> PMID:29408805
- Slc34a2: Slc34a2<tm1Sega>/Slc34a2<tm1Sega> PMID:21816756
- Clcc1: Clcc1<tm1b(KOMP)Mbp>/Clcc1<tm1b(KOMP)Mbp> PMID:30157172
- Thap1: Thap1<tm1.1Meeh>/Thap1<tm1.1Meeh> PMID:26376866
- Pax6: Pax6<Sey-H>/Pax6<Sey-H> PMID:3794606
- Uso1 (USO1 vesicle docking factor): Uso1<Gt(AW0562)Wtsi>/Uso1<Gt(AW0562)Wtsi> PMID:23185636; Uso1<Gt(YTA025)Byg>/Uso1<Gt(YTA025)Byg> PMID:23185636
- Wc: Wc/Wc
- Vps25 (vacuolar protein sorting 25): Vps25<tm1(KOMP)Vlcg>/Vps25<tm1(KOMP)Vlcg> PMID:25373905
- Axin1: Axin1<Fu-kb>/Axin1<Fu-kb>; Axin1<tm4Cos>/Axin1<tm4Cos> PMID:19204372; Axin1<tm3Cos>/Axin1<tm4Cos> PMID:19204372
- Kdr: Kdr<tm1.1Eia>/Kdr<tm1.1Eia> PMID:20065093
- Phb1 (prohibitin 1): Phb1<tm1.2Bwo>/Phb1<tm1.2Bwo> PMID:21209023
- Lrp1b: Lrp1b<tm2Wtsi>/Lrp1b<tm2Wtsi> PMID:20383322
- Sec63: Sec63<tm1.1Som>/Sec63<tm1.1Som> PMID:21685914
- Ncaph2: Ncaph2<tm1.2Hiran>/Ncaph2<tm1.2Hiran> PMID:25474630
- Tfrc: Tfrc<tm1Nca>/Tfrc<tm1Nca> PMID:10192390
- Pgm1 (phosphoglucomutase 1): Pgm1<em1Laik>/Pgm1<em1Laik> PMID:31077402
- Hand1: Hand1<tm1Jcc>/Hand1<tm1Jcc> PMID:23911935; Hand1<tm1Cse>/Hand1<tm1Cse> PMID:15073150
- Casp8: Casp8<tm1Yuan>/Casp8<tm1Yuan> PMID:9729047; Casp8<tm1.1Vmd>/Casp8<tm1.1Vmd> PMID:24557836
- Flcn (folliculin): Flcn<tm1.1Btt>/Flcn<tm1.1Btt> PMID:18974783
- Cerkl: Cerkl<em1Gmar>/Cerkl<em1Gmar> PMID:32658961
- Upf2: Upf2<tm1.1Btp>/Upf2<tm1.1Btp> PMID:18483223
- Chd8: Chd8<tm1Kei>/Chd8<tm1Kei> PMID:15367660
- Uba6: Uba6<tm1Zjc>/Uba6<tm1Zjc> PMID:17889673
- Fktn: Fktn<tm1.2Kcam>/Fktn<tm1.2Kcam> PMID:22922256
- Ccnb1: Ccnb1<tm1Thnt>/Ccnb1<tm1Thnt> PMID:9539739
- Cdc73: Cdc73<tm1.1Btt>/Cdc73<tm1.1Btt> PMID:18212049
- Myo18a: Myo18a<tm1d(KOMP)Wtsi>/Myo18a<tm1d(KOMP)Wtsi> PMID:30737279
- Ybx1: Ybx1<Gt(W094B04)Wrst>/Ybx1<+> PMID:16598782
- Hgs: Hgs<tm1Sug>/Hgs<tm1Sug> PMID:11094085
- Fam20b: Fam20b<Gt(GST_4283_D8)Lex>/Fam20b<Gt(GST_4283_D8)Lex> PMID:22732358
- Zpr1: Zpr1<tm1Rjd>/Zpr1<tm1Rjd> PMID:15767679
- Sqle: Sqle<Sum3-Jus>/Sqle<Sum3-Jus> PMID:23892605
- Sbds (SBDS ribosome maturation factor): Sbds<tm1.1Aljw>/Sbds<tm1.1Aljw> PMID:21536732
- Wdr77: Wdr77<tm1Zwan>/Wdr77<tm1Zwan> PMID:17032745
- Fth1: Fth1<tm1Cbea>/Fth1<tm1Cbea> PMID:10652280
- Aktip: Fts/Fts PMID:20969841
- Usp39: Usp39<em1Imat>/Usp39<em1Imat> PMID:35440748
- Pik3ca: Pik3ca<tm1Bvan>/Pik3ca<tm1Bvan> PMID:18449193
- Pgam1: Pgam1<tm2.2Hiko>/Pgam1<tm2.2Hiko> PMID:33914812
- Crebbp: Crebbp<tm1Dli>/Crebbp<tm1Dli> PMID:10673499; Crebbp<tm1Sis>/Crebbp<tm1Sis> PMID:9294190
- Gcn1: Gcn1<em1Itohk>/Gcn1<em1Itohk> PMID:32324833
- Fbxl5: Fbxl5<L5Jcs32>/Fbxl5<L5Jcs32> PMID:16024820
- Smad2: Smad2<tm2Enl>/Smad2<tm2Enl> PMID:9655392; Smad2<tm1Enl>/Smad2<tm1Enl> PMID:9655392; Smad2<tm1Cxd>/Smad2<tm1Mwst> PMID:15452874; 2 more
- Taf7: Taf7<tm1.1Dss>/Taf7<tm1.1Dss> PMID:22411629
- Colgalt1 (collagen beta(1-O)galactosyltransferase 1): Colgalt1<fosse>/Colgalt1<fosse> PMID:29208648
- Trpm7: Trpm7<tm1.1Clph>/Trpm7<tm1.1Clph> PMID:18974357
- Rptor: Rptor<tm1.1Rueg>/Rptor<tm1.1Rueg> PMID:19046571
- Mtor: Mtor<flat>/Mtor<flat> PMID:10079223
- Recql4: Recql4<tm1Furu>/Recql4<tm1Furu> PMID:11979727
- Cbfb: Cbfb<tm6Ppl>/Cbfb<tm6Ppl> PMID:28819283
- Aebp2: Aebp2<Gt(BC0681)Wtsi>/Aebp2<Gt(BC0681)Wtsi> PMID:21949878
- Cyfip1: Cyfip1<tm1Yhj>/Cyfip1<tm1Yhj> PMID:26474913
- Slc19a1: Slc19a1<tm1Gold>/Slc19a1<tm1Gold> PMID:11266438
- Pmm2: Pmm2<tm1Cthl>/Pmm2<tm1Cthl> PMID:16847317; Pmm2<tm2.1Cknr>/Pmm2<tm2.1Cknr> PMID:22157680
- Wt1: Wt1<tm1Jak>/Wt1<tm1Jak> PMID:12024052
- Disp1: Disp1<icb>/Disp1<icb> PMID:15576405
- Aldh1a2: Aldh1a2<tm1Soc>/Aldh1a2<tm1Soc> PMID:16781703
- Smn1: Smn1<tm1.1Jme>/Smn1<tm1.1Jme> PMID:10749994; Smn1<tm2Mrph>/Smn1<tm2Mrph> PMID:22802075; Smn1<tm2Mrph>/Smn1<tm4(SMN2)Mrph> PMID:22802075; 3 more
- Oxsr1: Oxsr1<Gt(XH180)Byg>/Oxsr1<Gt(XH180)Byg> PMID:19307180
- Fech: Fech<tm1Dab>/Fech<tm1Dab> PMID:12149233
- Tyr: Tyr<c-Bc>/Tyr<c-Bc> PMID:8200511
- Ss18: Ss18<tm1Adg>/Ss18<tm1Adg> PMID:16926188
- Gabrg2: Gabrg2<tm1.1Stmo>/Gabrg2<tm1.1Stmo> PMID:19903874
- Dbi: Dbi<tm1Kier>/Dbi<tm1Kier> PMID:20559753
- Pcyt2: Pcyt2<tm1Mbak>/Pcyt2<tm1Mbak> PMID:17325045
- Arid4b: Arid4b<tm1Alb>/Arid4b<tm1Alb> PMID:17043311
- Mastl: Mastl<tm1.2Mama>/Mastl<tm1.2Mama> PMID:24101512
- Hdac1: Hdac1<tm1.2Eno>/Hdac1<tm1.2Eno> PMID:17639084; Hdac1<tm1.2Pmt>/Hdac1<tm1.2Pmt> PMID:20194438
- Brpf1: Brpf1<tm1a(EUCOMM)Wtsi>/Brpf1<tm1a(EUCOMM)Wtsi> PMID:24646517
- Myh10: Myh10<ehc>/Myh10<tm2Rsad> PMID:29084269
- Wdr55: Wdr55<tm1Matn>/Wdr55<tm1Matn> PMID:15902260
- Rpl38 (ribosomal protein L38): Rpl38<Ts>/Rpl38<Ts> PMID:14779008; Rpl38<Ts>/Rpl38<+> PMID:14779008; Rpl38<Tss>/Rpl38<Tss> PMID:10889952
- Arnt: Arnt<tm1Mcs>/Arnt<tm1Mcs> PMID:9121557
- Ncaph: Ncaph<tm1.2Hiran>/Ncaph<tm1.2Hiran> PMID:25474630
- Htt: Htt<tm1Szi>/Htt<tm1Szi> PMID:7550343
- Trim59: Trim59<tm1Ryag>/Trim59<tm1Ryag> PMID:29467473
- Snai1: Snai1<tm2.1Grid>/Snai1<tm2.1Grid> PMID:16397867
- Smc3: Smc3<tm1a(EUCOMM)Wtsi>/Smc3<tm1a(EUCOMM)Wtsi> PMID:23870131; Smc3<tm1.2Toshi>/Smc3<tm1.2Toshi> PMID:28408410
- Mut810: Mut810/Mut810
- Mcm4: Mcm4<Sdla>/Mcm4<Sdla> PMID:23133403
- Dhx30: Dhx30<Gt(IG)1Zsj>/Dhx30<Gt(IG)1Zsj> PMID:25219788
- Rbm14: Rbm14<em1Wli>/Rbm14<em1Wli> PMID:31794640
- Vps53: Vps53<tm1Xtz>/Vps53<tm1Xtz> PMID:18511934
- Itgb1: Itgb1<tm12.1Ref>/Itgb1<tm12.1Ref> PMID:16954348; Itgb1<tm14.1Ref>/Itgb1<tm14.1Ref> PMID:23702582; Itgb1<tm15.1Ref>/Itgb1<tm15.1Ref> PMID:23702582; 1 more
- Rmi1: Rmi1<Gt(pUHachi)0283Imeg>/Rmi1<Gt(pUHachi)0283Imeg> PMID:20050919
- Nus1: Nus1<tm1.1Wcsa>/Nus1<tm1.1Wcsa> PMID:25066056
- Ryr2: Ryr2<tm2Hhv>/Ryr2<tm2Hhv> PMID:23152493; Ryr2<tm3.1Swch>/Ryr2<tm3.1Swch> PMID:24743769
- Tab2: Tab2<tm1Aki>/Tab2<tm1Aki> PMID:12556483
- Chordc1: Chordc1<tm1Mbra>/Chordc1<tm1Mbra> PMID:20230755
- Foxo1: Foxo1<tm1.1Mrc>/Foxo1<tm1.1Mrc> PMID:15489287
- Usp37 (ubiquitin specific peptidase 37): Usp37<m1Anu>/Usp37<m1Anu>
- Tardbp: Tardbp<tm1.1Ckjs>/Tardbp<tm1.1Ckjs> PMID:20014337; Tardbp<m1H>/Tardbp<m1H> PMID:24465814
- Smarca4: Smarca4<mos6>/Smarca4<mos6> PMID:28431046
- Polr3a: Polr3a<Gt(LG04)Osb>/Polr3a<Gt(LG04)Osb> PMID:28407788
- Bub1: Bub1<tm1.1Ssta>/Bub1<tm1.1Ssta> PMID:17925231
- Smo: Smo<rgsc2073>/Smo<rgsc2073> PMID:25760946
- Wtap: Wtap<Gt(ROSANBetageo)5B4Masn>/Wtap<Gt(ROSANBetageo)5B4Masn> PMID:17644066
- Yy1: Yy1<tm1Yshi>/Yy1<tm1Yshi> PMID:10490658
- Mgst1: Mgst1<tm1Kini>/Mgst1<tm1Kini> PMID:29702404
- Strip1: Strip1<cin>/Strip1<cin> PMID:29203676
- l1Rk1: l1Rk1/l1Rk1
- Slc3a2: Slc3a2<tm1Yai>/Slc3a2<tm1Yai> PMID:12927796
- Kat14: Kat14<Gt(OST388291)Lex>/Kat14<Gt(OST388291)Lex> PMID:19103755
- Pnkp: Pnkp<tm2.1Pmc>/Pnkp<tm2.1Pmc> PMID:26290337
- Pofut2: Pofut2<Gt(OST231463)Lex>/Pofut2<Gt(OST231463)Lex> PMID:20637190; Pofut2<Gt(OST231463)Lex>/Pofut2<Gt(RST434)Byg> PMID:20637190
- l1Rk6: l1Rk6/l1Rk6
- Chd7: Chd7<Gt(RRR136)Byg>/Chd7<Gt(RRR136)Byg> PMID:19855134; Chd7<Gt(XK403)Byg>/Chd7<Gt(XK403)Byg> PMID:19855134
- Map2k4: Map2k4<tm1Flv>/Map2k4<tm1Flv> PMID:9096336
- l4Jus23: l4Jus23/l4Jus23 PMID:19267930
- Dcaf1: Dcaf1<tm1.2Yxi>/Dcaf1<tm1.2Yxi> PMID:18606781
- Mtr: Mtr<tm1Lcb>/Mtr<tm1Lcb> PMID:11158293
- Psmd4: Psmd4<tm2.1Smta>/Psmd4<tm2.1Smta> PMID:17646385
- Coq6: Coq6<tm1a(EUCOMM)Hmgu>/Coq6<tm1a(EUCOMM)Hmgu> PMID:30737270
- Capns1: Capns1<tm1Ujz>/Capns1<tm1Ujz> PMID:11087123
- Mphosph8: Mphosph8<tm1d(EUCOMM)Wtsi>/Mphosph8<tm1d(EUCOMM)Wtsi> PMID:36332029
- Suz12: Suz12<Gt(Betageo)1Khe>/Suz12<Gt(Betageo)1Khe> PMID:15385962; Suz12<tm1Hko>/Suz12<tm1Hko> PMID:16687444
- Aurka: Aurka<tm1.2Sbsn>/Aurka<tm1.2Sbsn> PMID:18345035
- Sdhb: Sdhb<tm1.2Ics>/Sdhb<tm1.2Ics> PMID:26123588
- Map2k7: Map2k7<tm1Flv>/Map2k7<tm1Flv> PMID:10811224; Map2k7<tm2.1Rjd>/Map2k7<tm2.1Rjd>
- Rpl24 (ribosomal protein L24): Rpl24<Bst>/Rpl24<Bst> PMID:15289434
- Gtf2i: Gtf2i<Gt(XE029)Byg>/Gtf2i<Gt(XE029)Byg> PMID:19109438; Gtf2i<Gt(XC455)Byg>/Gtf2i<Gt(XC455)Byg> PMID:19109438; Gtf2i<Gt(RRI105)Byg>/Gtf2i<Gt(RRI105)Byg> PMID:19109438; 1 more
- Prkci: Prkci<tm1Hed>/Prkci<tm1Hed> PMID:15322187
- Tead1 (TEA domain family member 1): Tead1<tm1Hssk>/Tead1<tm1Hssk> PMID:18332127
- Ndufa13: Ndufa13<tm1Xc>/Ndufa13<tm1Xc> PMID:15367666; Ndufa13<em1Nju>/Ndufa13<em1Nju> PMID:35312628
- E2f3: E2f3<tm1.1Gle>/E2f3<tm1.1Gle> PMID:18594513
- Brca2: Brca2<tm1Arge>/Brca2<tm1Arge> PMID:9171368; Brca2<tm2Hst>/Brca2<tm2Hst> PMID:12619154; Brca2<tm1.1Brn>/Brca2<tm1.1Brn> PMID:11694875
- Ctnnb1: Ctnnb1<tm2.1Kem>/Ctnnb1<tm2.1Kem> PMID:11262227
- Cul5: Cul5<tm1.1(KOMP)Vlcg>/Cul5<tm1.1(KOMP)Vlcg> PMID:28522566
- Ddx24: Ddx24<Gt(RRK059)Byg>/Ddx24<Gt(RRK059)Byg> PMID:24204270
- Slc27a4: Slc27a4<tm1Asta>/Slc27a4<tm1Asta> PMID:14512415
- Srf: Srf<tm1Rjs>/Srf<tm1Rjs> PMID:15929941
- Mtfmt: Mtfmt<em1Heb>/Mtfmt<em1Heb> PMID:36983072
- Washc1: Washc1<tm1.2Ddb>/Washc1<tm1.2Ddb> PMID:22718907; Washc1<tm1.1Xya>/Washc1<tm1.1Xya> PMID:23974797
- Dynlrb1: Dynlrb1<tm1a(EUCOMM)Wtsi>/Dynlrb1<tm1a(EUCOMM)Wtsi> PMID:32088381
- Nfya: Nfya<tm1.1Mait>/Nfya<tm1.1Mait> PMID:14678971
- Psen1: Psen1<tm1Shn>/Psen1<tm1.1Tcs> PMID:21725313
- Ubiad1: Ubiad1<tm1.1Thka>/Ubiad1<tm1.1Thka> PMID:25127365
- Usp8: Usp8<tm1.2Kpk>/Usp8<tm1.2Kpk> PMID:17452457
- Ncstn: Ncstn<tm1Jli>/Ncstn<tm1Jli> PMID:12815056; Ncstn<tm1.2Sud>/Ncstn<tm1.2Sud> PMID:19494151
- Mir137: Mir137<tm1Mtm>/Mir137<tm1Mtm> PMID:25016316; Mir137<tm1.2Mtm>/Mir137<tm1.2Mtm> PMID:25016316
- Actl6a: Actl6a<tm1.2Grc>/Actl6a<tm1.2Grc> PMID:23018638
- Egfr: Egfr<tm1.1Tyj>/Egfr<tm1.1Tyj>
- m128-7Tpo: m128-7Tpo/m128-7Tpo PMID:19391113
- Efnb2: Efnb2<tm2Sor>/Efnb2<tm2Sor> PMID:16968134
- l4Jus27: l4Jus27/l4Jus27 PMID:19267930
- Usp7: Usp7<tm2.1Wgu>/Usp7<tm2.1Wgu> PMID:21350561
- Abi1: Abi1<tm1Pen>/Abi1<tm1Pen> PMID:16401422; Abi1<tm1Pen>/Abi1<tm1Pen> PMID:21173240
- Tmem258: Tmem258<tm1.1(KOMP)Vlcg>/Tmem258<tm1.1(KOMP)Vlcg> PMID:27974209
- Foxd3: Foxd3<tm1Lby>/Foxd3<tm1Lby> PMID:12381664; Foxd3<tm2Lby>/Foxd3<tm2Lby> PMID:12381664
- Sox9: Sox9<Bbfc>/Sox9<Bbfc> PMID:26234751

Phenotype: embryonic lethality, complete penetrance
death of all organisms of a given genotype in a population within the embryonic period prior to the completion of organogenesis (Mus: prior to E14)
Identifier: MP:0011092
Synonyms: complete embryonic lethality
Parent terms: is a embryonic lethality; is a prenatal lethality prior to heart atrial septation, complete penetrance
Child terms with annotated genes: embryonic lethality during organogenesis, complete penetrance (724); embryonic lethality prior to tooth bud stage, complete penetrance (809)
